GO term: alpha9-beta1 integrin-vascular cell adhesion molecule-1 complex
Species: Rattus norvegicus
Database: Gene Ontology annotations
Description: A protein complex that consists of an alpha9-beta1 integrin complex bound to vascular cell adhesion molecule-1.
Identifier: GO:0071065
Parent terms: is a plasma membrane protein complex
Aspect: cellular component
Evidence codes: IBA biological aspect of ancestor; IEA electronic annotation; ISO sequence orthology

Genes annotated directly (1):
- Vcam1 (vascular cell adhesion molecule 1): part of, IBA; IEA; ISO
